Organism: Caenorhabditis elegans
Source: WormBase phenotype annotations

Genes whose perturbation gives this phenotype (218):
- abcf-1: (RNAi) WBPaper00038381
- aco-2: (RNAi) WBPaper00038381
- atad-3: (RNAi) WBPaper00038381
- atln-1: (RNAi) WBPaper00038381
- atp-1: (RNAi) WBPaper00038381
- atp-3: (RNAi) WBPaper00038381
- atp-4: (RNAi) WBPaper00038381
- B0041.9: (RNAi) WBPaper00038381
- B0250.19: (RNAi) WBPaper00038381
- B0412.6: (RNAi) WBPaper00038381
- B0412.7: (RNAi) WBPaper00038381
- bcas-2 (Pre-mRNA-splicing factor SPF27): (RNAi) WBPaper00038381
- bud-31: (RNAi) WBPaper00038381
- byn-1: (RNAi) WBPaper00038381
- C02F5.12: (RNAi) WBPaper00038381
- C03H5.10: (RNAi) WBPaper00038381
- C16A3.11: (RNAi) WBPaper00038381
- C37C3.2: (RNAi) WBPaper00038381
- cap-1: (RNAi) WBPaper00038381
- cars-1: (RNAi) WBPaper00038381
- ccf-1: (RNAi) WBPaper00038381
- ccm-3 (Programmed cell death protein 10 homolog): (RNAi) WBPaper00038381
- cct-4: (RNAi) WBPaper00038381
- cdc-25.1: (RNAi) WBPaper00038381
- cdk-1: (RNAi) WBPaper00038381
- cgh-1: (RNAi) WBPaper00038381
- cpsf-1: (RNAi) WBPaper00038381
- csn-6: (RNAi) WBPaper00038381
- ctps-1: (RNAi) WBPaper00038381
- D1007.20 (ncRNA): (RNAi) WBPaper00038381
- dars-1 (Aspartate--tRNA ligase, cytoplasmic): (RNAi) WBPaper00038381
- dhc-1: (RNAi) WBPaper00038381
- dlc-1: (RNAi) WBPaper00038381
- E03H4.8: (RNAi) WBPaper00038381
- eef-1A.1 (Elongation factor 1-alpha): (RNAi) WBPaper00038381
- eef-1G: (RNAi) WBPaper00038381
- efr-3: (RNAi) WBPaper00038381
- eftu-2: (RNAi) WBPaper00038381
- eif-1: (RNAi) WBPaper00038381
- eif-2Bdelta: (RNAi) WBPaper00038381
- eif-2beta: (RNAi) WBPaper00038381
- eif-2gamma: (RNAi) WBPaper00038381
- eif-3.C: (RNAi) WBPaper00038381
- eif-3.I (Eukaryotic translation initiation factor 3 subunit I;Serine-threonine kinase receptor-associated protein): (RNAi) WBPaper00038381
- ekl-7: (RNAi) WBPaper00038381
- erfa-1: (RNAi) WBPaper00038381
- erfa-3: (RNAi) WBPaper00038381
- F01G10.9: (RNAi) WBPaper00038381
- F28C6.11: (RNAi) WBPaper00038381
- F28D1.13: (RNAi) WBPaper00038381
- F54E7.11: (RNAi) WBPaper00038381
- F59C6.12: (RNAi) WBPaper00038381
- fars-1: (RNAi) WBPaper00038381
- gars-1: (RNAi) WBPaper00038381
- gck-1: (RNAi) WBPaper00038381
- gld-1: (RNAi) WBPaper00038381
- gld-2: (RNAi) WBPaper00038381
- H06I04.8: (RNAi) WBPaper00038381
- H06I04.9: (RNAi) WBPaper00038381
- his-47: (RNAi) WBPaper00038381
- his-57: (RNAi) WBPaper00038381
- his-61: (RNAi) WBPaper00038381
- his-65: (RNAi) WBPaper00038381
- his-68: (RNAi) WBPaper00038381
- hsp-1: (RNAi) WBPaper00038381
- hsp-4: (RNAi) WBPaper00038381
- ifet-1: (RNAi) WBPaper00038381
- iff-1: (RNAi) WBPaper00038381
- ifg-1: (RNAi) WBPaper00038381
- imb-3: (RNAi) WBPaper00038381
- ints-4: (RNAi) WBPaper00038381
- K11H12.12: (RNAi) WBPaper00038381
- K11H12.13: (RNAi) WBPaper00038381
- kdp-1 (KASH (Klarsicht/ANC-1/Syne Homology) Domain Protein): (RNAi) WBPaper00038381
- kin-18: (RNAi) WBPaper00038381
- kin-19: (RNAi) WBPaper00038381
- lars-1: (RNAi) WBPaper00038381
- let-502 (Rho-associated protein kinase let-502): (RNAi) WBPaper00038381
- let-70: (RNAi) WBPaper00038381
- let-754: (RNAi) WBPaper00038381
- lin-41: (RNAi) WBPaper00038381
- lin-45: (RNAi) WBPaper00038381
- lpd-2: (RNAi) WBPaper00038381
- lsm-5: (RNAi) WBPaper00038381
- mog-5: (RNAi) WBPaper00038381
- mrg-1: (RNAi) WBPaper00038381
- mrpl-47: (RNAi) WBPaper00038381
- mrps-10: (RNAi) WBPaper00038381
- mup-4: (RNAi) WBPaper00038381
- nars-1: (RNAi) WBPaper00038381
- ndub-10: (RNAi) WBPaper00038381
- ned-8: (RNAi) WBPaper00038381
- noca-1: (RNAi) WBPaper00038381
- npp-10: (RNAi) WBPaper00038381
- npp-7: (RNAi) WBPaper00038381
- nud-1: (RNAi) WBPaper00038381
- paa-1 (putative serine/threonine-protein phosphatase PP2A regulatory subunit): (RNAi) WBPaper00038381
- pab-1: (RNAi) WBPaper00038381
- pas-3 (Proteasome subunit alpha type-4): (RNAi) WBPaper00038381
- pas-4 (Proteasome subunit alpha type-7): (RNAi) WBPaper00038381
- pas-5: (RNAi) WBPaper00038381
- pas-6: (RNAi) WBPaper00038381
- pbs-1: (RNAi) WBPaper00038381
- pbs-2: (RNAi) WBPaper00038381
- pbs-3 (Proteasome subunit beta type-3): (RNAi) WBPaper00038381
- pbs-4: (RNAi) WBPaper00038381
- pbs-5: (RNAi) WBPaper00038381
- pbs-6 (Proteasome subunit beta type-1): (RNAi) WBPaper00038381
- pbs-7: (RNAi) WBPaper00038381
- pcf-11: (RNAi) WBPaper00038381
- pigb-1: (RNAi) WBPaper00038381
- plrg-1: (RNAi) WBPaper00038381
- ppk-1: (RNAi) WBPaper00038381
- prp-19 (Pre-mRNA-processing factor 19): (RNAi) WBPaper00038381
- prp-4: (RNAi) WBPaper00038381
- prp-8: (RNAi) WBPaper00038381
- R151.11: (RNAi) WBPaper00038381
- R151.12: (RNAi) WBPaper00038381
- R151.13: (RNAi) WBPaper00038381
- ran-1: (RNAi) WBPaper00038381
- ran-2 (Ran GTPase-activating protein 2): (RNAi) WBPaper00038381
- rike-1: (RNAi) WBPaper00038381
- rnr-2: (RNAi) WBPaper00038381
- rpb-2 (DNA-directed RNA polymerase II subunit RPB2): (RNAi) WBPaper00038381
- rpl-10a: (RNAi) WBPaper00038381
- rpl-10L: (RNAi) WBPaper00038381
- rpl-11.1: (RNAi) WBPaper00038381
- rpl-12: (RNAi) WBPaper00038381
- rpl-14: (RNAi) WBPaper00038381
- rpl-15: (RNAi) WBPaper00038381
- rpl-17: (RNAi) WBPaper00038381
- rpl-18A: (RNAi) WBPaper00038381
- rpl-19: (RNAi) WBPaper00038381
- rpl-21: (RNAi) WBPaper00038381
- rpl-22: (RNAi) WBPaper00038381
- rpl-23: (RNAi) WBPaper00038381
- rpl-23A.2: (RNAi) WBPaper00038381
- rpl-26: (RNAi) WBPaper00038381
- rpl-3: (RNAi) WBPaper00038381
- rpl-30: (RNAi) WBPaper00038381
- rpl-31: (RNAi) WBPaper00038381
- rpl-35: (RNAi) WBPaper00038381
- rpl-36: (RNAi) WBPaper00038381
- rpl-36A: (RNAi) WBPaper00038381
- rpl-39: (RNAi) WBPaper00038381
- rpl-4: (RNAi) WBPaper00038381
- rpl-5: (RNAi) WBPaper00038381
- rpl-6 (Large ribosomal subunit protein eL6): (RNAi) WBPaper00038381
- rpl-7: (RNAi) WBPaper00038381
- rpl-7A: (RNAi) WBPaper00038381
- rpl-8 (Large ribosomal subunit protein uL2): (RNAi) WBPaper00038381
- rpl-9: (RNAi) WBPaper00038381
- rplp-0: (RNAi) WBPaper00038381
- rpn-1: (RNAi) WBPaper00038381
- rpn-2: (RNAi) WBPaper00038381
- rpn-3: (RNAi) WBPaper00038381
- rpn-6.1 (putative 26S proteasome regulatory subunit rpn-6.1): (RNAi) WBPaper00038381
- rpn-7: (RNAi) WBPaper00038381
- rps-11: (RNAi) WBPaper00038381
- rps-12: (RNAi) WBPaper00038381
- rps-13: (RNAi) WBPaper00038381
- rps-16: (RNAi) WBPaper00038381
- rps-17: (RNAi) WBPaper00038381
- rps-18: (RNAi) WBPaper00038381
- rps-19: (RNAi) WBPaper00038381
- rps-2: (RNAi) WBPaper00038381
- rps-20: (RNAi) WBPaper00038381
- rps-21: (RNAi) WBPaper00038381
- rps-23: (RNAi) WBPaper00038381
- rps-24: (RNAi) WBPaper00038381
- rps-26: (RNAi) WBPaper00038381
- rps-27A: (RNAi) WBPaper00038381
- rps-28: (RNAi) WBPaper00038381
- rps-29: (RNAi) WBPaper00038381
- rps-3A: (RNAi) WBPaper00038381
- rps-6 (Small ribosomal subunit protein eS6): (RNAi) WBPaper00038381
- rps-9: (RNAi) WBPaper00038381
- rpt-1: (RNAi) WBPaper00038381
- rpt-3: (RNAi) WBPaper00038381
- rpt-4: (RNAi) WBPaper00038381
- rpt-5: (RNAi) WBPaper00038381
- rrsr-1: (RNAi) WBPaper00038381
- sftb-1: (RNAi) WBPaper00038381
- skp-1: (RNAi) WBPaper00038381
- snr-2: (RNAi) WBPaper00038381
- snr-4: (RNAi) WBPaper00038381
- snr-5: (RNAi) WBPaper00038381
- snr-6: (RNAi) WBPaper00038381
- snr-7: (RNAi) WBPaper00038381
- spg-7: (RNAi) WBPaper00038381
- spk-1: (RNAi) WBPaper00038381
- stt-3: (RNAi) WBPaper00038381
- syf-3: (RNAi) WBPaper00038381
- syx-18: (RNAi) WBPaper00038381
- syx-5: (RNAi) WBPaper00038381
- szy-4: (RNAi) WBPaper00038381
- T01C3.11: (RNAi) WBPaper00038381
- T05G5.17 (ncRNA): (RNAi) WBPaper00038381
- T05H4.11: (RNAi) WBPaper00038381
- T07A9.14: (RNAi) WBPaper00038381
- tag-307: (RNAi) WBPaper00038381
- tba-1: (RNAi) WBPaper00038381
- tbg-1: (RNAi) WBPaper00038381
- teg-4: (RNAi) WBPaper00038381
- timm-23: (RNAi) WBPaper00038381
- tomm-40: (RNAi) WBPaper00038381
- trcs-2: (RNAi) WBPaper00038381
- uaf-2: (RNAi) WBPaper00038381
- uba-1: (RNAi) WBPaper00038381
- ubq-1: (RNAi) WBPaper00038381
- ubq-2: (RNAi) WBPaper00038381
- vps-4: (RNAi) WBPaper00038381
- wee-1.3: (RNAi) WBPaper00038381
- Y24D9A.10: (RNAi) WBPaper00038381
- Y24D9A.9: (RNAi) WBPaper00038381
- Y48G8AL.7: (RNAi) WBPaper00038381
- Y54F10AR.1: (RNAi) WBPaper00038381
- Y57E12AL.6: (RNAi) WBPaper00038381

Phenotype: gonad vesiculated
Animals contain small, fluid-filled, anucleate, spherical membrane-bound structures within the gonad.
Identifier: WBPhenotype:0001979
Parent terms: is a gonad morphology variant
